Organism: Homo sapiens
Source: Harmonizome dataset WikiPathways Pathways 2024
Set type: pathway
Association: protein-pathway associations from curated pathways
Measurement: association by literature curation

Genes (18):
FOXP3, GATA3, HLA-DMA, IFNG, IL10, IL13, IL2RG, IL4, IL4R, IL5, MAF, NFATC1, NFKB1, NOD2, STAT6, TGFB1, TLR2, TNF

Gene list: Ulcerative colitis signaling
Link: https://www.wikipathways.org/pathways/WP5174.html
